Organism: Homo sapiens
Source: GeneSigDB
Tissue: Breast
Study organism: Human
Platform: affy_U133A
Source paper: PMID 19695104, AF1-31

Genes (8):
FANCF, FANCC, FANCA, FANCE, FANCD2, FANCG, BARD1, BRCA1

Signature: Breast_Lin09_10genes
Additional File 1-3. A list of genes corresponding to certain breast cancer related pathways; BRCA1-dependent Ub-ligase activity; 
